floppase activity
Macaca mulatta, Gene Ontology annotations

Catalysis of the movement of a lipid from the cytosolic to the exoplasmic leaflet of a membrane, using energy from the hydrolysis of ATP.

Identifier: GO:0140328
Synonyms: floppase activity (cytosolic to exoplasmic leaflet)
Parent terms: is a ATPase-coupled intramembrane lipid carrier activity
Child terms with annotated genes: glycolipid floppase activity (1); sphingolipid floppase activity (2); phosphatidylcholine floppase activity (7); phosphatidylserine floppase activity (9)
Aspect: molecular function
Evidence codes: IEA electronic annotation

Genes annotated directly: enables, IEA (4):
- ABCA1 (ATP binding cassette subfamily A member 1)
- ABCA2 (ATP binding cassette subfamily A member 2)
- ABCA7 (ATP binding cassette subfamily A member 7)
- ABCG1 (ATP binding cassette subfamily G member 1)

Further genes annotated to more specific terms (11):
ATP11A, ATP11C, ATP8B3, ATP10A, ATP8B1, ATP11B, ATP8A1, ABCB4, ATP8A2, RFT1, ABCB1
